ARSE
Homo sapiens, miEAA, miRTarBase mature

microRNAs (55):
- hsa-miR-2116-3p
- hsa-miR-1470
- hsa-miR-4469
- hsa-miR-196a-3p
- hsa-miR-6781-3p
- hsa-miR-204-5p
- hsa-miR-3120-5p
- hsa-miR-3977
- hsa-miR-6875-3p
- hsa-miR-4287
- hsa-miR-4685-3p
- hsa-miR-197-3p
- hsa-miR-5189-5p
- hsa-miR-4722-3p
- hsa-miR-6720-5p
- hsa-miR-4696
- hsa-miR-3074-5p
- hsa-miR-599
- hsa-miR-6832-3p
- hsa-miR-3187-5p
- hsa-miR-4524b-3p
- hsa-miR-6747-3p
- hsa-miR-129-5p
- hsa-miR-3682-3p
- hsa-miR-4713-5p
- hsa-miR-508-5p
- hsa-miR-6823-5p
- hsa-miR-939-3p
- hsa-miR-4524a-3p
- hsa-miR-2682-3p
- hsa-miR-4659b-3p
- hsa-miR-1285-3p
- hsa-miR-1245a
- hsa-miR-6727-3p
- hsa-miR-2276-3p
- hsa-miR-612
- hsa-miR-4326
- hsa-miR-4769-3p
- hsa-miR-3976
- hsa-miR-6888-3p
- hsa-miR-532-3p
- hsa-miR-150-5p
- hsa-miR-6817-5p
- hsa-miR-5001-3p
- hsa-miR-4763-5p
- hsa-miR-6512-3p
- hsa-miR-8079
- hsa-miR-211-5p
- hsa-miR-4659a-3p
- hsa-miR-6885-3p
- hsa-miR-6860
- hsa-miR-6894-3p
- hsa-miR-526b-5p
- hsa-miR-4667-3p
- hsa-miR-766-3p
